Organism: Homo sapiens
Source: Enrichr library Rare Diseases AutoRIF Gene Lists
Set type: genes associated with a disease
Resource: https://amp.pharm.mssm.edu/geneshot/

Genes (34):
SDHA, IDH1, HIF1A, MTOR, PRKAR1A, BRAF, PDPN, NODAL, PDGFRA, MSC, KRAS, PGLS, CIMAP3, AIP, PDE11A, FH, PDGFRB, IGF1R, VHL, TMEM127, ETV6, CD34, NF1, KIT, PDE8B,
SDHB, PIK3CA, SDHAF2, MIP, MEN1, SDHC, SDHD, NTRK3, EGLN1

Gene set: Paraganglioma and gastric stromal sarcoma
